Organism: Homo sapiens
Source: miEAA, NPInter mature

microRNAs (2):
- hsa-miR-299-3p
- hsa-miR-6866-3p

microRNA set: INHBA-AS1
